# mmu-miR-671-5p

Organism: Mus musculus
Source: RegNetwork

Targets (372):
Mtor Csnk1g1 Dpysl2 Tex264 Ascc1 Zbtb47 Dcp1a Zfp385a Fabp5 Rbfox3 Tmem239 Hs1bp3 Zfp704 H13 Pi4kb Rara Anxa2 Bace1 Fbxw11 Trim46 Ap3s2 Zfp618 Slc38a3 Tlk1 Siah2
Nckap5l Mark2 Hmgxb3 Cuedc2 9030619P08Rik Rasl10b Capn6 Sbno1 Trim42 Ube2v1 Stim2 Zcchc2 Eif6 Tex35 Ubr7 Nlrp4b Eeig1 Mospd2 Flna Akt2 Onecut2 AI837181 Lgalsl Myrip Rab6b
Gsk3a Dlx2 Zfp592 Traf3ip2 Mapre3 Eif4ebp3 Bmpr1b Pla2g15 Plekhg3 Hsf4 Bpifb2 Speg A530013C23Rik Myrfl Itk Jade1 Cdr2l Nek11 Cnnm4 Clip1 Fmn1 Ly6e Fndc5 Ubap2 Fgf21
Ubr4 Per1 Hbegf Vcp Psg17 Sptbn1 Asb8 Cebpzos Acvr2a Tet3 Nlrx1 Foxp2 Ppp1r10 Epx Mllt1 Phc2 Slc27a4 Dynlrb1 Csrp1 Adgra3 Psen1 Troap Snn Smg6 Smg7
Atg9a Snrpb Dock3 Nrip3 Kcnk5 Sptb Fa2h Fkbp8 Mapkbp1 Pck2 Adissp Fbxl20 Wnt10b Vgf Sptbn2 Hsd3b4 Hoxc8 Pcsk6 Tlcd3b Rnf38 Itsn1 Pdia6 Cfl2 Acaca Rell1
Bambi Magi3 Znrd2 Med12l Pdpk1 Ppfia3 Septin6 Myl12a Ccdc9b Tut7 Ubap2l Mtch1 Timm50 Ca7 Zdhhc9 Tfap2b Adamts4 Fry BC107364 Nat6 Hic2 Actr2 Scyl1 Scarf2 Cdk2ap2
Calb2 Ranbp10 Camk2n2 Foxc2 Shkbp1 Esrrg Cavin3 Alas2 Krt4 Ppil1 Dagla Vsig4 St6galnac6 Lrrc41 Cox5a Cebpa Ptrh1 Samd5 Cdh22 Pappa Klf6 Gpd2 Xylt2 Rgs3 Sack1f
Fnbp1l Gpm6b Slc4a8 Itgam Mta1 Phb2 Rad54l2 Tmem127 Arid1b P4htm Pcbp4 Gid4 Cgn Evl Arf5 Scn8a Cacnb3 Ehd3 Vps25 Adarb1 Lrig3 Glp2r Gcnt3 Tbc1d31 Lrrn2
Spry4 Impdh1 Ggt7 Scamp5 Exoc3l4 Caln1 Tgfbr1 Gabbr1 Rlf Fbxl12 Slc39a12 Mapk10 Nfkbid Psmb11 Pcnx1 Sgms2 Pramel17 Igsf21 Pdlim7 Cplx2 Nme6 Aifm3 AI987944 Grm4 Ctnnbip1
Coro2b Gm4793 Celf5 Atxn7l1 Cadm3 Myo18a Pigb Elmo1 Kif1b Satb2 Mfap5 Bag1 2010003K11Rik Marchf5 Plch2 Sh3pxd2b Alg9 Apod Relt Cfap119 Pde2a Csnk2a2 Clec4f Pacsin1 Arl4c
Emid1 Setd7 Niban2 Sec31b Aopep Kdf1 Pex11b Itga10 Vsnl1 Plxna2 Smg9 Ar Pde6h Lpar1 Camkv Gatm Tmem150a Ldha Tmem216 Ryk Ube2z Sephs1 Neurod2 Aff1 Slc5a3
Dnajb5 Pa2g4 Cnot12 Csf1 Pou2f1 Arel1 Tarbp2 Cdip1 Sppl3 Pard3b Hapstr1 Ass1 Peg10 Rtkn2 Ppp1r3f Ly6c2 Rnf10 Map1s Nppa Acrbp A730036I17Rik Casz1 Asz1 Eef1a2 Ap1m2
Hoxb7 Cdkl4 Eif5b Tesk1 Adcy1 Enpp5 Cdc42bpg Cpne2 Tiparp Ttc28 Mmp2 Efnb1 Pip5k1a Ica1 Fat4 Dpagt1 Ngef Spr Glipr2 Ypel2 Urm1 Ppp2r5c Upk3bl Cnppd1 Ist1
Cacul1 Chn2 Slc36a1 Fastk Sec61a1 Zer1 Tmem115 Mbtd1 Tbx5 Rapgef1 Slc6a5 Slc16a11 Hdgf Tbx15 Fxyd4 Bmf Otop3 Clasp2 Fam53a Dlg1 Ly6c1 Vsig10l Dedd Galk2 Spink2
Akip1 AW146154 Liph Zbtb4 Srsf4 Fto Csnk1d Tom1l2 Dync2li1 Hck Prep Adam11 Hdac5 Krt71 Ppp4r3b Utp25 D130052B06Rik Jdp2 Gstcd Thsd7b Dnmt3a Smim33
